insemination (GO:0007320)
Homo sapiens, miEAA, GO Annotations indirect mature

microRNAs (4):
hsa-miR-130a-3p, hsa-miR-206, hsa-miR-302a-3p, hsa-miR-320a-3p
